Transcription factor: TBX6 (T-box transcription factor 6)
Species: Homo sapiens
Database: ChEA3 tissue library, upper GI
Content: genes co-expressed with the factor in samples of this tissue

Co-expressed genes (300):
RPSAP27 RP1-138B7.4 RPL7P58 IFITM9P CTC-512J14.1 RP11-348H3.5 PSMC1P3 NAP1L4P3 HMGB1P10 ACER1 HLA-DQB2 KRT8P33 DPY19L2P4 RPS26P31 AC098614.1 TGIF2-RAB5IF DDX12P GPR88 RP11-123M21.2 H4C11 RORC EEF1DP3 ELOCP19 HMGB1P45 TRAIP
METTL24 POC5 RFC3 RP11-680H20.1 FBXO43 RP11-365F18.3 RPS15AP17 CDC20P1 RPL35P4 C8orf58 ZNF534 GSTA9P HLA-K RP11-182N22.7 ZNF485 NAGA RPL7AP71 CTC-232P5.4 NDC80 RP3-423B22.5 RPL3P9 RP11-396M11.1 AC009133.22 MAU2 RPS4XP19
MAGEE1 HNRNPA1 RPLP1P13 RPS7P8 RPL5P22 RPL35P1 RP11-252I14.1 RPS7P4 RP11-147L13.7 AC013429.5 TMCO6 MED24 DMC1 SNRPCP9 XXBAC-B476C20.10 C4orf46 RP11-114H23.3 RP11-10D7.5 PHF21A CLEC18A RP11-529K1.3 CLEC2L DNAJC27 CTIF ZSCAN5A
SAPCD1 AMPD2 RP4-641G12.3 RPLP2P1 CDK11B CA5BP1 EED SS18L2 CHRD AC006386.1 AC012005.1 MAP3K4 CYP27C1 CLEC4A MVB12A NKRF SLC45A1 RP11-544A12.5 UBASH3B COLGALT2 GUSB DNAJC7 GDF5-AS1 DSCC1 BRINP1
RPS18P6 PHTF2 UPF3AP2 AC243687.1 MSANTD2 AP000866.1 LIN37 LURAP1 KIF18A FREM1 GPC4 RP1-272E8.1 WDR83 HSP90AA4P CKAP2L RPL23AP43 RP11-452G18.2 RP11-170M17.2 H2AC20 MFAP4 PCDHB2 MRAP2 SPACA7 OLFML3 IARS2P1
ARPC5L CENPM XXBAC-BCX105D18.9 RP11-22B23.1 PPT2-EGFL8 LSM11 RPS29 GEMIN2 CLK2 MATK FAM174A TAF8 CTD-2021A8.3 FANCC C8orf34 SLC23A3 DCLK2 PLEKHG7 RP1-296G17.3 INSL6 FBXW4 GCK ZNF235 GPC6 ZNF135
ANKZF1 SOSTDC1 RP11-428P16.3 RPL7P12 OIP5 MSRA ST8SIA5 ANKRD13A OR11A1 ZEB2P1 DDAH2 ZGRF1 RPL21P7 SMIM10L1 PKD2 ATAD2 CTC-451P13.1 NR2F1 NAA38 RP3-393E18.1 SRR EIF4BP7 CTD-3214H19.4 HIBCH PDE1B
TMEM184C CLCN2 TOP3A TBX18 MPC1 HADH CRACD GAS1 SERPINH1 MZT2A ZNF441 HARS2 AC009961.2 SPATA31A7 HDAC6 SLC9A7P1 AC005534.6 ENO3 RP11-340I6.4 TIAM2 BDH2 BLZF1 RPS18P13 TREX2 HOXB7
CTCF BBS9 ELN PDZD9 IL21R PASK RPL21P131 SEC63 HROB FTH1P3 RP11-234A1.1 LMF1 POPDC2 RP11-757C15.4 PI4K2A ZSWIM4 IMPA2 MSX2 LINGO1 CLEC18B HYPK CRLF1 FBLN7 SCAMP4 ATRIP
CCNB1IP1 IL17B RP11-163G10.2 PCDHGA1 ENOPH1 FCAR ERLIN1 RFC1 NSMCE4A TRAPPC2L SYNGAP1 RTP1 L3MBTL3 TMSB4XP2 ZNF646 GGH UFM1 ARHGAP19-SLIT1 CCNJ RP11-372E1.1 EBLN2 SLC35D4 SLC30A2 KLHL2 RP11-112N19.2
EMSY CXCR5 GAPVD1 PIP4P2 ZNF668 LRRC3 BTNL8 RP11-312J18.5 RPL37 COX6B2 KRT8P51 MXD4 PHF14 RP11-515E23.1 B3GNT8 MCTS1 RPL13AP25 FBXO5 RPL30P14 GDF6 RP11-159H22.1 LSM14A PROX2 KLF11 CD72
RPL7P6 RP11-261C10.7 CTC-398G3.2 RP11-400K9.1 TWIST2 ADCK1 VPS26B PIGZ CAPN6 PYROXD2 ACOX3 GPR180 UTP11 IL17RD RP11-553N16.1 RP11-349N19.2 ZNF728 TMEM98 RABEPK H3P16 CDH11 TMEM127 DBF4 SYT15 RFX7
